Relations of Homo sapiens KLHDC8B in curated interaction databases, through Pathway Commons

KLHDC8B interacts with CCT2 (BioGRID) [PMID 33961781]; CCT3 (IntAct/BioGRID) [PMID 28514442, 33961781]; CCT5 (BioGRID) [PMID 33961781]; CCT7 (IntAct/BioGRID) [PMID 28514442, 33961781]; IMPDH1 (IntAct/BioGRID) [PMID 28514442, 33961781]; NANOS1 (BioGRID) [PMID 33961781]; OTUD4 (BioGRID) [PMID 31138677]; PDCL3 (BioGRID) [PMID 33961781]; SHOX (BioGRID) [PMID 33961781].